Organism: Candida parapsilosis CDC317
Source: Gene Ontology annotations
Aspect: biological process
Evidence codes: IEA electronic annotation

Genes annotated directly (2):
- CPAR2_803770 (trans-hexaprenyltranstransferase): acts upstream of or within, IEA
- ERG13 (hydroxymethylglutaryl-CoA synthase): acts upstream of or within, IEA

GO term: obsolete farnesyl diphosphate biosynthetic process, mevalonate pathway
OBSOLETE. The pathway that converts acetate, in the form of acetyl-CoA, to farnesyl diphosphate (FPP) through a series of mevalonate intermediates. Farnesyl diphosphate is an important substrate for other essential pathways, such as biosynthesis of sterols.
Identifier: GO:0010142
Synonyms: farnesyl diphosphate anabolism, mevalonate pathway; farnesyl diphosphate formation, mevalonate pathway; farnesyl diphosphate synthesis, mevalonate pathway; isoprenoid pathway
